# Lateral septal nucleus

Organism: Mus musculus (genes given as human orthologs)
Source: Harmonizome dataset Allen Brain Atlas Adult Mouse Brain Tissue Gene Expression Profiles
Set type: tissue
Association: gene-tissue associations by differential expression of gene across tissues
Measurement: gene expression by in situ hybridization

Regional part of the septal nuclei, lying dorsal and slightly lateral to the medial septal nucleus. The lateral septum receives the bulk of projections of areas projecting to the septal nuclei (Adapted from Brodal, 1981). (Uber Anatomy Ontology, UBERON_0002667)

High expression (494):
CLIC4, CCND2, TPX2, TRPC4, PALMD, CARF, RERG, GLP1R, EPHX2, SMURF2, KIAA0753, MAN1A1, C1QTNF3, RIPOR2, LMNB1, GRK5, COTL1, CLEC5A, FGFBP1, THBS4, RHPN1, ABCC6, MSRB3, SRD5A2, CSN3,
MYO5B, TMED7, E2F5, TP53, CSNK1G1, ZDHHC7, SLC12A1, TWF1, CCL5, RGS2, APOLD1, SNTG1, GABRG3, DOCK4, DGKG, LRIT1, DIAPH1, CRHR2, H2AC4, TMEM131L, AQP8, NMRK2, IL18RAP, DOCK10, UTS2,
RRM2, GABPA, WDCP, AGO3, NXPH2, PPARA, GPRASP3, UBALD1, GLT6D1, VWDE, CEMIP2, STPG4, SLC35F1, GPRC5A, CHST10, POLK, SLC35F4, EDN1, GNAI1, DRC9, ANO1, CACNA2D2, PCNA, CCNA2, PEX7,
KHDRBS1, RNASEL, TFE3, UNC79, TARBP2, STRA13, PUS3, SYT14, STYXL2, ZNF280C, MFAP3, CDKL3, CLTRN, RARRES2, KPNA2, GJB4, SOX2, ANO2, GUF1, USF1, UHRF2, C8orf58, PLA2G4F, BMP2K, SLC8A1,
MNX1, RGS20, TNFSF15, ECI1, ITM2C, STARD5, GADD45G, U2SURP, MESP1, PIANP, ADGRB3, MYO10, ASPM, POLD1, SEMA5A, MKRN2OS, PGLS, FLNA, CD274, TTC23L, GAL3ST2, RNPEP, SLC22A2, C11orf96, SP8,
SST, ZFYVE26, MATN2, NR0B2, CUZD1, PDLIM7, RALYL, TRHDE, CCDC187, ERI1, AP1M2, CPNE8, SH2D6, LPAR5, LRATD1, AK7, EEIG1, MDGA2, TCF3, BAK1, SLC43A3, PGAP1, ARHGAP25, ENTPD8, TCF12,
C1orf115, SLC22A17, ZBED5, SCGB3A2, ULK4, ING2, ARHGEF28, CHKA, CCDC157, DALRD3, C1orf50, SLC32A1, SPG21, LRRFIP1, ZMYM2, ZNF711, CYSLTR2, PSMA8, GFRA1, GPR3, PRC1, PTPDC1, CACNA1E, CXCL6, GALNT16,
CIB1, KLHL21, CDH8, DLX6, SAXO4, FUT7, TRIM40, TJAP1, PCDHB1, MUSK, QSOX2, NHS, MGA, GKN1, MORC1, KCNJ2, CFAP126, LTBP1, COL9A3, NUP205, FAR1, SNX7, TRIO, SH3TC2, TUT4,
ADAM12, REG4, MID2, LPAR6, MAP3K1, IVNS1ABP, NALCN, CHMP1B, TXNDC17, TPRKB, DDX18, COL25A1, TPO, RIPOR3, SLC9B1, PTPN1, ZSWIM6, XPR1, C11orf91, SRSF1, PPT1, CXCL14, ZWILCH, PLCE1, HUNK,
MOV10L1, ABCA9, DAPP1, CLHC1, ECEL1, GNAL, ZIC5, MC3R, PCDHA13, TBPL1, SERPINE2, PTPN5, KANK1, GDPD4, DXO, TBC1D8, LIPF, ANKFN1, FAM3B, ACP7, ZDHHC11, GPRIN3, STK26, PLB1, CHST6,
PKP4, ALCAM, SLC10A2, GTF2H3, PCDHGB4, ODAD2, DGKB, PRKCA, NUDT22, ALPL, SLC37A1, ADH1C, SCN3A, TBK1, EIF4A1, REV3L, ZNF502, LAMA3, OSBPL11, DCHS1, KCNG3, NR1H4, COL23A1, TMED1, RNF20,
ZIC2, SLC15A4, VPS51, OCEL1, EGFR, MCM7, NASP, RIC8B, STRN, DTL, PNOC, SRSF7, SBF2, NEU3, PDGFC, GPR155, GRIP1, RPS19BP1, RARB, SH2D5, SOX4, CSN2, FIGLA, SCN5A, MZF1,
ATP2B4, LPAR1, COX18, DUSP2, MCTP1, LZTS1, TRANK1, VLDLR, PHF13, SMNDC1, PDE9A, HTR1A, CASD1, CHRNA2, PTCHD3, B3GNT3, CSRNP3, LINS1, SCN3B, CRYBG3, SFT2D1, HEXB, SMARCA1, LTK, GPR65,
GRIA1, UNC45B, PRDM1, USP37, ANKRD45, MFGE8, DNALI1, RAB23, ITGA5, GBP2, RBBP6, DLG2, NCAPG2, WHRN, TRAIP, GDPD2, CALHM4, SERINC5, IDH2, PDE3A, DRAXIN, TIFA, FNDC9, LOC646862, GAD2,
GPR6, ADRA2A, DRD1, LGALS12, BBS1, DDX50, RHBDL3, NARS2, SSPN, EFS, TATDN3, CAVIN4, ADORA2A, PPIG, TCEANC, DBN1, TIAM2, DCAF13, TMTC2, COL15A1, GPR88, UBE2B, COA8, FRZB, CATSPERD,
PRLR, TTC21A, NCOA5, OR6S1, ZNF385B, PPTC7, PTPRH, DYNLT5, ZDHHC17, CHST2, SYT6, NTF3, TOMM70, TBX2, GULP1, PNPLA5, ARPC5, RBM12B, SLC10A7, BCL11B, SPATA13, LMOD3, CXXC1, SPOCK3, CRK,
TMC7, NDNF, MOB3B, EZR, SYT4, MCHR1, CNIH2, GNRH1, YTHDC1, NAAA, NAB1, ITGAD, KCNIP2, PDE10A, FBXO48, HMGN1, CEP170, CCNYL1, H3C15, YY1, FUBP1, SULF2, C20orf96, SCRT2, CACNG5,
ADCY5, CXADR, SOWAHA, CA11, VAX1, LCA5, GALNT13, HNRNPH3, SLC44A2, FGD5, DLX2, TFPI2, PTPN11, RPS6KA2, LRP4, OTX1, ZFYVE21, DLG3, TRMT1, DYNLRB2, GPR146, GRTP1, FUBP3, ASTL, LOC100506944,
SLC25A42, PIK3C2A, POSTN, GNB4, SGIP1, DGAT2, RNF183, GNB3, HAO2, DNAH12, MARS2, ACVRL1, FRMD8, PTPN2, NXN, IL31RA, ANKRD39, KRT15, FGF3, RBM28, PCDHGA10, ARID3B, PRF1, WDR17, RGS9,
FKBP1A, HS3ST2, CASP2, RASD2, TTLL8, MAK, PIWIL2, NPAS2, MROH6, KRT7, TSPAN15, NSUN7, WNT16, SMPDL3A, LMLN, GLDC, MSH3, ADCK5, SSH1

Low expression (445):
HMGCLL1, TTBK1, G6PC2, ARHGAP24, CCDC22, DEF6, KRT34, SAMM50, ARRDC2, DPY19L2, PARP16, SASH3, CFAP119, RSRC1, VSIG1, TAS2R39, ALLC, DQX1, CSRP3, MPL, HSPB6, GCGR, MRGPRX2, FBXO40, BATF3,
RWDD3, TMEM45A, B3GALT4, TTC33, PRMT7, EDF1, ZBP1, IL2RG, CCNA1, CDK20, SCEL, SLC10A6, GPR157, LRRC75B, MRGPRF, NUFIP2, LYRM1, CCR7, ACP3, VPS18, HLCS, TSGA10IP, OR4D5, MRPS24, MARCHF1,
GNAZ, TSPAN12, RTN2, MRGPRX1, LMX1A, LRRN4CL, GAS2, FZD9, RNF170, TAGLN2, ATP6V1B1, AP4B1, ZNF202, EPHA2, ANKRD9, NOX3, BCL7B, BFAR, COQ10A, FASLG, KRT27, GPR174, PEX10, CSRNP1, FCGBP,
FNDC10, CPXCR1, SOX21, PBX1, ZFHX4, WASHC4, EPHX3, IFTAP, FUT2, ACAP1, CDKN2D, VWC2, CIAPIN1, DSE, ZCCHC2, HPS6, PLEK2, ADAM33, TXK, SLC39A8, MYORG, PAPOLB, SPZ1, PKLR, CAD,
UTS2R, GMDS, RIPPLY2, SLC52A2, PEPD, POLRMT, MYPN, SELE, PDZK1, MRPL51, ICE2, UBAC1, TMEM147, PRSS33, ZSCAN30, DRAM2, FBXL9P, TKTL2, ZFAND4, TMEM97, TRAPPC1, SMIM19, OPA3, HAUS8, SCN1B,
JADE1, PRPF8, CFAP276, TMEM45B, MBOAT1, NDUFB3, FDXACB1, HMOX2, SEC11C, C2CD3, HUS1B, MECP2, CRISP1, ATG7, RIGI, TBC1D32, SCX, GHSR, IDI1, HAS3, EPO, RBKS, BCHE, C1orf116, NCK1,
AP4E1, TTN, ITK, ATP4A, EFHD2, GAL3ST4, SSTR3, REN, FMC1, CLTA, FAT1, FAAP24, C1orf159, LYSET, CAVIN2, IRF9, RND1, CYTL1, PMM1, CASP16P, STXBP1, CCDC127, EDEM2, AKR1C4, REEP6,
ADPGK, IRAK4, PRR14L, GLYCTK, GPS2, MPZ, HDAC10, BCO1, HOXC13, RXFP4, OR11A1, CHCHD5, SI, RBAK, COMMD9, LPIN3, IL9R, AOAH, ESPNL, DFFA, SIGLEC9, TMIGD1, MYL2, EFR3B, CCDC8,
BRAT1, SNAP91, SMYD4, STAB2, ADGRG2, RABGEF1, ZNF770, TMEM60, ITPRID1, SMCR8, CTRB2, GFRA4, GNA12, GGCT, MRPS18B, HYAL2, RNF213, ANKIB1, HELQ, SDSL, MTHFD1L, CDK2AP1, BFSP1, GINS4, MTF1,
MARCHF2, UNC119, LIN28A, CCDC68, ALKBH2, WDSUB1, TMEM221, CLRN1, TFB1M, RASSF5, NCOA4, NKRF, ROMO1, SNPH, FNTB, SCGB1A1, GNAT1, LYSMD2, SPRYD7, ALKBH5, ACKR4, KATNIP, TXNDC15, FSD2, SLC27A5,
FNIP2, HAL, VARS2, PIGW, TFDP2, OAS3, GARIN2, SCNN1B, TMCC3, LMAN2, CYSRT1, METTL6, ZNF106, ZNF777, DENR, TAX1BP1, LIG1, GLE1, CNOT4, EI24, UBE2E1, IKBKB, YWHAH, IP6K3, ANKRD33,
MRPS25, STX1B, PCBD1, TXNL4B, LYPLA2, MGST2, TBC1D10B, ADGRG3, EARS2, CD5L, ASGR1, SAMD15, MOB2, ZZEF1, STK35, PLSCR3, TSEN2, MICB, AARS1, POU4F3, EXTL2, KLRG2, SNRK, SIRT3, AP1M1,
RNF185, MUCL3, MANEA, SLC4A8, COLGALT2, WNT10B, INPP5E, HORMAD2, CCDC102A, KCNC4, DEXI, RBMX2, C8orf33, DEPTOR, EPHB4, MYH3, MAFG, CNTD1, CATSPER2, RARA, BMP5, TRIM71, PCDHB16, NKAIN1, PPP2R1B,
DENND4B, NAPSA, TNNI3K, PRR15, IZUMO3, UBLCP1, CARMIL2, NCAPH2, LRRN4, DDI2, C2orf80, SLC19A2, KRT13, SNF8, MOAP1, SLC41A2, L2HGDH, ACTL7A, TTC34, FGD3, RAP1GAP2, ADM, STAP2, ZNF274, DUS1L,
MGARP, INTS9, TTC4, PPM1L, WNT8B, LRRC32, IFNG, OTOP2, ZFAND1, B9D2, NFKBIE, TERF2IP, DDX56, PIGO, ICAM4, CREB3L3, EDN2, UTP11, MTX1, PRCP, APBA1, UBAP1, POGLUT1, MKNK2, BEND6,
RFX6, CCDC63, NKAPL, MMAA, STAG1, FOXJ3, ZNF18, DTX2, SALL2, IDE, CYREN, EPM2A, NUDT9, CIP2A, PAX4, NR1I3, LRRC49, HPS3, MRPS35, PNPLA7, MUL1, GREB1, SLCO4A1, TRMO, PYGO2,
HOXD3, TIMM8A, MAST4, C1RL, CPAP, THBD, MED20, MYO5A, SPON2, RPL27, UMOD, CABLES2, SLC25A46, CYP3A7, ADAM32, OAZ3, LRWD1, FOXN2, OBSCN, PLCB2, CRACR2A, GPR18, TMEM184C, FKBP2, ASB13,
TRMT10B, TSLIG1, LRBA, IFIT2, FAM228A, NKAP, ISL2, MCC, CCDC136, DMC1, WNT1, SLC29A2, GP9, TNFRSF18, F9, SLC34A2, FHDC1, PCTP, LCK, NMUR1
